Organism: Macaca mulatta
Source: Gene Ontology annotations
Aspect: cellular component
Evidence codes: IBA biological aspect of ancestor; IEA electronic annotation

Genes annotated directly (3):
- POP1: part of, IEA; IBA
- RPP21: part of, IBA
- RPP30: part of, IEA; IBA

Genes annotated directly: part of, IEA (4):
POP7, POP5, RPP40, RPP38

GO term: nucleolar ribonuclease P complex
A ribonuclease P complex located in the nucleolus of a eukaryotic cell, where it catalyzes the 5' endonucleolytic cleavage of precursor tRNAs to yield mature tRNAs. Eukaryotic nucleolar ribonuclease P complexes generally contain a single RNA molecule that is necessary but not sufficient for catalysis, and several protein molecules.
Identifier: GO:0005655
Synonyms: nucleolar RNase P complex
Parent terms: is a multimeric ribonuclease P complex; is a nuclear protein-containing complex; part of nucleolus
